Structure: R9stL
Species: Caenorhabditis elegans
Database: Alliance of Genome Resources curated wild-type expression
Description: Post-embryonic cell of pedigree TL.appapapp, male sensory rays, structural cell.
Identifier: WBbt:0003964
Synonyms: TL.appapapp
Parent terms: is a post-embryonic cell; is a ray structural cell; part of ray 9 left

Genes expressed here (6):
- srd-1 (Serpentine receptor class delta-1): (Nematoda Life Stage, in situ reporter) PMID:7585938
- unc-130 (Forkhead box protein unc-130): (Nematoda Life Stage, in situ reporter) PMID:11018016
- ceh-13 (Homeobox protein ceh-13): (Nematoda Life Stage, in situ reporter) PMID:12812794
- ram-5 (ZP domain-containing protein): (Nematoda Life Stage, in situ reporter) PMID:10899109
- sin-3 (Paired amphipathic helix protein sin-3): (Nematoda Life Stage, in situ reporter) PMID:17506990
- mab-7 (Protein male abnormal 7): (Nematoda Life Stage, in situ reporter) PMID:17959165
